Organism: Sus scrofa
Source: Gene Ontology annotations
Aspect: biological process
Evidence codes: IBA biological aspect of ancestor; IEA electronic annotation

Genes annotated directly (5):
- AFG2B (AFG2 AAA ATPase homolog B): involved in, IBA
- BCAP29 (B cell receptor associated protein 29): involved in, IBA
- BCAP31 (B cell receptor associated protein 31): involved in, IBA
- SELENOS (selenoprotein S): involved in, IBA; IEA
- VCP (valosin containing protein): involved in, IBA; IEA

Genes annotated directly: involved in, IEA (11):
- AUP1 (AUP1 lipid droplet regulating VLDL assembly factor)
- DERL2 (derlin 2)
- FAF2 (Fas associated factor family member 2)
- HERPUD1 (homocysteine inducible ER protein with ubiquitin like domain 1)
- HM13 (histocompatibility minor 13)
- NPLOC4 (NPL4 homolog, ubiquitin recognition factor)
- RHBDD1 (rhomboid domain containing 1)
- SEL1L (SEL1L adaptor subunit of ERAD E3 ubiquitin ligase)
- SYVN1 (synoviolin 1)
- TMEM129 (transmembrane protein 129, E3 ubiquitin ligase)
- UFD1 (ubiquitin recognition factor in ER associated degradation 1)

GO term: retrograde protein transport, ER to cytosol
The directed movement of unfolded or misfolded proteins from the endoplasmic reticulum to the cytosol through the translocon.
Identifier: GO:0030970
Synonyms: protein dislocation from ER; protein retrotranslocation, ER to cytosol; retrograde protein transport, endoplasmic reticulum to cytosol
Parent terms: is a protein transport; part of ERAD pathway
